# abolished protein localization to chromatin at MCB promoters

Organism: Schizosaccharomyces pombe
Source: PomBase single-locus phenotype annotations

A cell phenotype observed in the vegetative growth phase of the life cycle in which the localization of a protein to chromatin at promoters that contain MCB sites is abolished.

Genes whose perturbation gives this phenotype (2):
- rep2 (transcriptional activator MBF subunit Rep2): rep2delta (deletion, Chromatin immunoprecipitation experiment) PMID:31260531
- res2 (MBF transcription factor complex subunit Res2): res2delta (deletion, Chromatin immunoprecipitation experiment) PMID:17936710

Further genes annotated to more specific terms (1):
tra1

Identifier: FYPO:0005460
Synonyms: abolished protein localisation to chromatin at MCB promoters during vegetative growth; abolished protein localization to chromatin at MCB-containing promoters; protein localization to chromatin at MCB promoters during vegetative growth abolished
Parent terms: is a abolished protein localization to chromatin during vegetative growth; is a decreased protein localization to chromatin at protein coding gene
Child terms with annotated genes: abolished protein localization to chromatin at MCB promoters during cellular response to hydroxyurea (2)
